# failure of conotruncal ridge closure

Organism: Mus musculus
Source: Mouse Genome Informatics, Mammalian Phenotype annotations of single-gene genotypes

failure of the conotruncal ridges to develop from the conotruncus, meet at the midline and fuse to form the conotruncal septum

Genes whose perturbation gives this phenotype (2):
- Sox4 (SRY (sex determining region Y)-box 4): Sox4<tm1Cle>/Sox4<tm1Cle> PMID:8614465; Sox4<tm2Cle>/Sox4<tm2Cle> PMID:8614465
- Ssr1 (signal sequence receptor, alpha): Ssr1<Gt(ble-lacZl)16Brr>/Ssr1<Gt(ble-lacZl)16Brr> PMID:17015483

Identifier: MP:0010645
Synonyms: failure of aortico-pulmonary spiral ridge fusion; failure of bulbar ridge closure; failure of conotruncal ridge fusion; failure of endocardial ridge fusion
Parent terms: is a abnormal conotruncal ridge morphology
